kinetin
Homo sapiens, DSigDB

Evidence: text mining of abstracts

Genes named with it (16):
- ATP8A2 (ATPase phospholipid transporting 8A2): PMID 19913077, 24341275, 23124326, 23953109, 20807533
- ARRB1 (arrestin beta 1): PMID 20363773, 22464473, 22051886, 21105923, 23124324, 23620480
- TNFRSF10B (TNF receptor superfamily member 10b): PMID 24646239, 23796794, 23535942, 21645147, 24120642, 23873395
- ETF1 (eukaryotic translation termination factor 1): PMID 24120534, 22639635, 21396822, 22864451, 22112447, 20420680
- FABP4 (fatty acid binding protein 4): PMID 24120534, 22639635, 21396822, 22864451, 22112447, 20420680
- LBX1 (ladybird homeobox 1): PMID 20959562, 22207572, 21554538, 20110319, 24625559, 24368329
- SIL1 (SIL1 nucleotide exchange factor): PMID 24381445, 21688039, 21912218, 22403871, 23921544, 20189204
- TRIT1 (tRNA isopentenyltransferase 1): PMID 20590995, 21344295, 20959628, 24001366, 24101772
- AURKB (aurora kinase B): PMID 23281875, 21653785, 20823341, 22034630, 22034630, 22168156
- SPINK1 (serine peptidase inhibitor Kazal type 1): PMID 24151204, 23613914, 22042819, 23299665, 22267487
- MPO (myeloperoxidase): PMID 22172108, 21074051, 22226339, 19912568, 20139741, 23573016
- ELP1 (elongator acetyltransferase complex subunit 1): PMID 21821670, 22190446, 22190446, 21775922, 21775922, 21187979
- DYNLL1 (dynein light chain LC8-type 1): PMID 20663170, 24801187, 24009713, 21645147, 21244535, 24120642
- POMC (proopiomelanocortin): PMID 24081612, 23331609, 21705390, 22864451, 20420680, 23539244
- UBL5 (ubiquitin like 5): PMID 21724835, 23457561, 22014520, 21962902, 22786869, 23577016
- ARRB2 (arrestin beta 2): PMID 22751310, 22050482, 22642989, 20708590, 24035544
